PD135391
Homo sapiens, Probes & Drugs

Targets (5):
- JAK3 (Janus kinase 3): covalent; biochemical pActivity 7.85; cellular pActivity 6.59
- BTK (Bruton tyrosine kinase): covalent
- JAK2 (Janus kinase 2): covalent; biochemical pActivity 6.12
- JAK1 (Janus kinase 1): covalent; biochemical pActivity 6.93
- TYK2 (tyrosine kinase 2): covalent; biochemical pActivity 6.1
